forebrain dorsal/ventral pattern formation
Danio rerio, Gene Ontology annotations

The formation of specific regional progenitor domains along the dorsal-ventral axis in the developing forebrain.

Identifier: GO:0021798
Synonyms: forebrain dorsal-ventral pattern formation; forebrain dorsoventral pattern formation
Parent terms: is a dorsal/ventral pattern formation; part of forebrain regionalization
Aspect: biological process
Evidence codes: IMP mutant phenotype

Genes annotated directly (1):
- smo (smoothened, frizzled class receptor): acts upstream of or within, IMP PMID:11566855
